Gene list: Retrosplenial area, ventral part, layer 2
Species: Mus musculus (genes given as human orthologs)
Database: Harmonizome dataset Allen Brain Atlas Adult Mouse Brain Tissue Gene Expression Profiles
Set type: tissue
Association: gene-tissue associations by differential expression of gene across tissues
Measurement: gene expression by in situ hybridization

High expression (841):
OTC, GPAT3, PLEKHH2, ATAD2, POLD4, ALOX12B, RLIG1, PYGM, SLC41A2, DDIAS, FANCC, DKKL1, TIMMDC1, TINAG, CLEC5A, NCEH1, HS6ST3, GZMH, COX18, DPH1, TKTL2, C6orf118, MAN2A1, NPNT, LOC100129924,
KLRG1, C11orf65, EPOR, NUAK1, BCL11A, CBFA2T3, OPLAH, NUDT17, ZNF91, ZNF112, RGS13, KBTBD4, HNRNPU, ANKRD29, NAT8, WEE1, PPWD1, ZBTB7A, LSR, DHX16, FBXW7, COL6A6, ABCB4, SNRPN, FERMT2,
BTN2A2, EIF1AY, EPG5, CACNB4, IBA57, AMBN, TRIM32, EIF2S2, FARP1, ZBTB7B, NAF1, MCOLN1, GPCPD1, NR1I3, HSD11B1, KIRREL1, ZNF365, GSK3B, NT5E, TP53I13, USF2, ARIH2, SIM1, UBE2D1, PPY,
CSRNP3, KBTBD12, DAB2, PTPN14, CHN1, LOC728637, CIB3, XKR6, ZBTB25, NEURL2, LRRK1, HSPBP1, LOC101928761, OPN1LW, FBXL8, GNL3, CGRRF1, TMEM44, LIMS2, ADGRF4, SPATA31F1, KLRD1, WDR25, FAM234B, KANSL1L,
MAPK10, DDX60, EIF5B, ANGPT4, DCSTAMP, CCDC71L, ZYG11A, ARL16, RS1, KCNN4, PPIG, RAB6B, STRBP, SPIRE1, CDH1, ZSCAN30, ZNRF4, DAXX, SECISBP2, ITGAD, H2AC15, RAB33A, NFKBIZ, MEOX2, TEX30,
FANCI, ZNF593, ADGB, GNL1, ABCC10, KLHL31, SCGB1A1, CTLA4, DDIT3, C17orf75, NDC1, ZCCHC24, OR4N5, EMC2, OSM, CCDC28A, MYSM1, TAS1R2, PCDH9, TLK1, SNAI3, XRCC2, SLC66A1, ABCD2, LOC102723903,
ICAM2, PDAP1, PEX16, NCBP2, SEC14L3, NCKAP1, WDR62, FIRRM, RUBCN, PADI1, MYO3A, OR52H1, MRPS24, ACRV1, CASQ1, NCCRP1, CD68, NRG3, CXorf65, S100A8, TMC2, PI4K2B, SLC35E2B, HDAC9, LCORL,
CACNA1S, COL4A5, ANPEP, CKLF, TEDC2, FOXI2, IRGC, KRT32, AMD1, MYO1E, PADI2, SS18L2, SETDB2, NFIX, C4orf46, ITGA5, TRIM10, NLGN1, SULT6B1, SCNN1A, SUN1, SHISA5, LRP1, CNGA1, FAM227A,
WIPF2, DCTN4, MAPK8IP3, TRPM6, TREM1, DMRTB1, TMEM74, KRTAP15-1, ZNF18, SERPINF2, IGFBP1, SERPINB12, KREMEN2, MEX3C, OSBPL3, SPAG6, OSBPL2, RDM1, NSL1, SATB1, ARAP1, GTF3A, C11orf68, DDX50, NTRK3,
CD36, CLTRN, CPED1, GARNL3, RNF144A, KCNQ5, BICD2, NLRP3, ALDH7A1, CCDC13, OSMR, PIGC, RAG2, GTF2F1, TSPAN7, HOATZ, PKD2L2, STRN4, RHOC, TIMM13, RAB11FIP4, MALL, DUSP3, OTOP1, CYB5R4,
NYAP2, TMEM267, FXN, USP35, INHBE, ANKRD39, TEX36, CYB5D1, PJVK, SULF2, NUBP2, FAM3B, STRAP, MEI4, OMP, SHBG, SH3RF1, ADIPOQ, MAF1, TMEM52, INTS12, ELL2, COLEC10, IL7, TFAM,
PM20D2, PCDHA6, REC114, ZNF616, DDX46, ARFGAP2, L3HYPDH, DNAJC17, DYDC2, SERPINI1, ZNF790, SERTAD2, PLXNA2, LAMC2, SLC11A1, ZNF467, MYO1H, ZNF250, RAB3A, SLC13A3, ZNF385B, HNRNPL, ASB1, MKRN2OS, TAS2R31,
ARHGAP29, SULT2B1, ALPK1, ARAP2, CARNMT1, GNL2, RPA2, DIS3L2, KCNH7, CPNE3, PI4KA, ITGA1, CDKL4, WNT10A, BZW1, NR2C2, PHYH, MAP2K2, INO80D, OR1D2, HSPA4, SERPINA7, MYCBP, NMU, ZNF354B,
AQP2, FBXO40, ELP1, ENTREP2, OR4E2, CDK15, TICAM2, GLS2, ANXA1, FBXL17, DDO, CENPK, EYA1, SLC39A4, LHFPL4, HPDL, FRAT2, OR52B2, CRYGD, DCTN3, GORAB, LZTR1, PSMD11, RPL15, OR6N1,
KLHL27, TCTN2, ADRA1D, AGRP, CBR4, MLLT3, BLOC1S4, ARRDC5, INTS13, RALGPS1, GRAMD2A, STRA8, GPR33, NUDT18, ECT2, PHF7, ADAP1, EPHX4, PASK, EFTUD2, ZDHHC23, MMP14, CRTAM, SYDE1, S100A3,
CCNJ, CCDC38, ZC3H10, EPOP, NAA50, PRR9, SOAT2, PIM3, GRXCR2, ZNF592, GEMIN5, IFT70B, LACTB2, SEPTIN3, NPM3, LRRCC1, KIAA0232, TMEM260, KLHL32, NACC1, VPS33A, WDHD1, HEATR3, TYW5, DIO1,
TSEN34, CRLS1, JAG1, KIFC2, PLEKHM3, CIITA, FYB2, GAB2, PLPP7, DTYMK, RHOBTB2, PKN1, MLYCD, BBOF1, PKD1L2, FLNC, ZFYVE26, ERP27, C5orf63, ACTR6, CORO6, FIGNL1, BTC, FMN1, TM9SF1,
MRPS34, HIVEP2, OGFOD2, FGF23, AKNAD1, ST3GAL5, KCNE3, TLR1, AIFM3, DCLRE1A, TCEANC2, CD84, ZNF260, NDUFS3, GRIK4, MTMR4, SPMIP5, TRIAP1, CENPU, TBC1D30, PGAP4, ZBTB16, TES, PGAP3, C14orf93,
PCSK5, MRPL48, FABP6, SPO11, GPR150, PLAC8, NUDT12, THPO, SPRED3, OR11H6, ABHD17A, MANEA, TUBGCP5, FBLIM1, INSC, UACA, DCAF6, PSME4, HAS2, ZFTA, HCAR2, FABP3, FAM117B, KLHDC3, CCDC18,
C11orf87, MRPL4, SCO1, TTLL10, BTBD8, WASF1, C1orf50, DDX11, TRIP6, GALNT14, PAH, HEMGN, EGR1, ECI2, ADAM2, PDZRN3, CXCL2, SEPTIN1, YBX3, UBA2, CD3G, TNN, SLC61A1, ZNF551, MINPP1,
PRR23A, CDS1, NOB1, BRINP1, POP1, NOTO, SPATA2, ALG14, ATP6V1C1, CTSA, PPP1R27, SMARCA4, KIF15, FXYD7, DNASE1, OR7C1, ING2, ZNF366, RAPGEFL1, AP1S3, ZPLD1, UNC13D, RPH3A, MAT2B, SOX6,
PDE1C, SLC44A5, PFN4, PDE6C, MMRN1, IGFBP5, SYNGR1, EFHC2, TET2, WASHC4, TRAK2, BMF, FBXW9, SMIM19, RALGAPB, HSCB, RNF152, DPY19L2, BPIFB2, GATA6, ZC4H2, FRY, OAZ1, FAM220A, KDM4D,
TCEANC, GLCCI1, PDX1, LZTS3, TLNRD1, INA, ITCH, LOC101929327, GTPBP3, MMGT1, RAD18, CSPG5, LEO1, YAE1, ZFAND3, MAPRE3, NUDT4, SUSD2, GFRA2, TMEM273, TVP23A, COPZ1, LCN6, MARCHF9, SLC9B1,
CLDN2, SLC15A3, PIF1, GSPT2, STAG2, OPRD1, FBXL13, TNFRSF11A, CCL25, SLC37A2, SPRED1, HEMK1, NDST3, VAMP5, KCNN3, ABCB11, HNRNPH3, SNW1, UNC13A, VSIG10L, PPP1R3D, ZIC5, MTPN, RAD50, MGST3,
ATP5MK, ANKK1, COCH, FSHR, IBSP, ODAM, MTHFD2L, ZNF526, CLIC1, C16orf46, IL20RA, RBPMS, SUCLG1, CACNA2D3, C1S, ANKRD34C, ARNT, PARP4, DUOXA2, DOK1, CDK5R2, HSPH1, SPECC1L, GMEB2, GLI2,
SVIL, ADAP2, MAGEB18, CD72, PKNOX2, ALPK3, YIPF1, ROS1, ZNF175, BYSL, PEBP4, AMPD1, PPT2, LYPD5, CXCL14, TRANK1, SERPINB2, TEKT5, OR6S1, GCFC2, MYL2, TMEM229A, CBLN2, SPPL2C, ENPP1,
ZFP41, ELAVL1, WDR83, PPP2CB, GPR3, DNAJC4, ARMC3, TEAD1, SOX15, PRKD2, PNPLA1, CKAP5, TECRL, KCNJ3, FPGT, MYLK, JMJD4, ALAS2, PISD, DPP7, MYH13, SORT1, ZNF326, GFOD1, ABCC9,
ANG, PRRG1, BBLN, TAPT1, ATRX, NLRC3, KATNAL1, FCN1, PALM, NADK, LCTL, NEK8, UGT2A2, SLC6A19, RAPGEF5, FMN2, KLHL20, TRIM63, PRSS58, HNRNPLL, TOX, PARVB, LRRC71, CEMIP, NOTUM,
MARK2, DNM2, LEFTY2, CHLSN, METTL8, GPR158, GP1BB, AURKAIP1, MIER3, RAB20, PRX, ATF5, HK3, EDNRA, OR11A1, GP1BA, RIMOC1, UBE2D3, SNX4, ERG, SRARP, MIA3, HPGD, SYAP1, NREP,
BCDIN3D, OSBPL1A, DPP3, RPH3AL, VMP1, MXD1, H1-2, RFX1, ZNF473, REG3G, FOXF2, WBP2NL, ZNF3, CUTC, AGTPBP1, AHCTF1, TREML2, CREBBP, NDUFA12, SACK1G, ZC3H4, GIPC2, CCDC158, CCR2, STARD5,
CHRD, DHRS4, NWD1, MMP17, GPR26, WDFY1, LRRC8D, OR6A2, PCDHGA6, UPF3A, CNOT8, TWF2, DNAAF3, RCOR2, CRYBG3, LSM14B, IER5L, RAB11FIP3, C2CD4C, DCAF5, CCL17, EGFR, FOXK2, OR1J1, WDR27,
PLCB1, KIF24, PACSIN3, TRAPPC11, DRAM2, PSMG3, GUCY2F, WIZ, CRISPLD1, SLC5A8, NSF, PLPP5, WFIKKN1, CDPF1, CRISPLD2, CYP2C8, BRICD5, VPS13A, SYT16, OR9A2, PCDHA2, C9orf85, OSGEPL1, CAB39, ZFPM2,
UQCR11, HSPG2, GDF10, SLC25A41, CIP2A, TPT1, KCNG2, BOD1, RAB38, TAF12, PDCD6, RBFA, YEATS4, APBA3, SCAI, DNM1, UQCRC2, ZNF341, COX14, DPP8, RCN3, ADPGK, TDRD7, CHST6, SHISA2,
ZNF8, FABP4, CYRIB, CDC23, PSMA1, TMEM266, HYAL4, RAD23B, SLC35D1, GZMA, ETV1, STON2, CABP5, DPH2, B3GALNT2, ZNF286A

Low expression (740):
TYMS, HPCAL1, RAG1, CRISP2, PCTP, CNNM3, HMMR, GMIP, TSPO, FNDC11, CEP68, F2RL2, KCNRG, BUB1B, ISLR2, UGT3A1, TTC29, CISD3, IGF2BP2, MCOLN3, RORC, NBR1, PRKCSH, HSF2BP, UGT1A1,
CCNA2, RENBP, CCDC146, LRRN4CL, YBEY, POU2AF2, DUT, PDS5B, ZBTB39, TPGS2, LSM12, ZNF583, TMC1, ZNF384, MAP2K3, ACOT8, ACE2, CHDH, CCDC85A, SAXO1, TRIM24, RBM19, VARS2, C21orf91, THRA,
PAOX, CREM, PNCK, STK17B, NUP37, QTRT1, ZNF773, WDR11, FGF7, ADGRF3, C12orf56, PHOSPHO2, RBL1, FETUB, CCRL2, UBE2L6, STUB1, HORMAD1, EN2, WIF1, INVS, TECTA, POC5, GABRR2, HCRTR2,
MAGEE2, ARHGAP17, ARHGAP24, NR2F2, HTR7, MMP19, IL1A, EIF2AK4, RAC2, LHX4, GPHN, ING4, WNT4, TSPEAR, LDHD, IL21, AQP9, ESRP2, CPA6, TSSK2, MAGEL2, PKP1, MTERF3, CARD11, ARMH3,
CD300LF, HSD3B1, SLC12A7, YPEL1, TRIM55, PDSS2, FBXO16, BAMBI, FOXD3, SLCO5A1, BCL7C, TMEM72, CLEC12A, UFL1, CEP57L1, AGPAT3, LHX1, LIG1, CTNNBIP1, NR5A1, WFDC2, OTX1, GTF2H2, C1QTNF6, FIGN,
PHOX2B, RADIL, TRH, ZNF202, SLC22A14, SOX11, CABCOCO1, SYNDIG1L, EPS8L3, PELI3, DNAH10, YIPF6, ARHGAP22, SLC41A3, BCL9L, SOS2, JMY, PDCL, KIF20A, EPS15L1, TMEM120B, NAALAD2, BACE2, ETV3, IRF6,
PAX8, NELFB, HSPA13, SLC11A2, SERPINB13, TEX10, LGALS4, MAST2, SHROOM1, INO80C, SEC16B, CA9, VPS37B, RXRB, PTPRT, TUBGCP4, CRABP1, SCG5, B3GNT8, TACR1, LAMB3, EAF2, FBXL18, GLYAT, CNN1,
KLHL10, ARID1A, ALDOB, CEP170, ATM, TRIM25, SLC45A3, OAZ2, MPI, KNG1, RPP40, ITGAX, MAGEH1, CYP4A22, TRAF4, PDILT, FOXO1, RPL35A, ZAP70, SLC31A2, NMUR1, CD8B, DNAJC16, SLC12A9, KIFC1,
PTPN21, SLC44A2, FGF20, SLC60A2, TSSK3, FAAP100, FLT3LG, MRM3, PGLYRP2, CCS, CFAP126, RAB7A, PBX3, AVP, CCDC181, TEX47, FBF1, DENND10, GREB1, WNT3, KRT39, MRPL33, ADISSP, LRRIQ3, CFAP43,
S100A5, SNX22, QPCT, GPR139, DIAPH3, ZFAND5, SLC30A7, CORIN, HNF4A, MAPKAPK5, FBXL4, LGALS9B, NEK4, BCAP31, UHRF2, SF3A1, RCBTB2, CD22, ERH, NCK1, ODAPH, TGM5, KITLG, VAC14, DBH,
PRKCA, CDRT4, FAM107B, SH3TC2, TRIM42, SLC37A1, RNASEH2C, USP48, AKAP8, PAX7, RPS13, TXNRD3, ARL8A, FGFRL1, CMTM3, DLL1, SYNRG, TRIP13, DPP4, VN1R4, SLC2A9, SCGB3A2, NICN1, PCF11, ABRACL,
TOPBP1, LTO1, PTK6, ZNF423, EFNA3, RAB7B, METTL15, C3orf38, TBX15, FOXJ3, GOLGA4, CHRNB3, LUC7L2, P4HA2, MESD, CALR, PSPN, ADAMTS16, RPS6KA5, DIS3L, TRPV6, SEPTIN14, CHIC2, ZYX, GFY,
CCDC157, LGALS8, GPR151, PEX7, ZC3H14, NKPD1, C2orf68, NXPE2, F7, IKZF1, RTL8B, NDUFB10, C1orf116, TMEM9, VAMP4, BACC1, PXK, BST1, TMPRSS15, TMEM101, KMT2B, GAN, SMARCD3, RHOJ, CYTIP,
RAPSN, AMDHD2, METTL24, FABP12, GDPD2, CGA, CASK, MRPL46, FAM149B1, ITGB3BP, MCEE, TYK2, TMX2, GUCA2A, SLC39A9, ARL6IP6, JKAMP, ZZZ3, SLC7A13, MPLKIP, LDLRAP1, PRR15, DDX17, TRIM36, FRZB,
CDC34, CDH19, SPINK5, AP1M2, IL33R, TAS2R39, SLC25A30, EFCAB7, LCMT1, RASL12, ABRAXAS2, PAN2, PDIA2, CD4, ALKBH6, CHID1, SEMA4D, ZNF267, VAT1, BFAR, PCDH17, RMDN2, C1orf162, SUN5, EPHA8,
REM1, RGN, WNT7B, AP1M1, OXTR, HCRT, EIF3A, PLAAT5, CRB2, CHN2, PCSK1N, ANAPC13, STARD6, C1orf146, PKD2, NR1H3, LOC730159, TCF21, CD2BP2, ST6GALNAC6, CBX1, SNRNP27, R3HDML, SELE, C18ORF21,
UPP2, NAA16, G3BP2, TCF23, ENSA, CPSF3, GNE, SAMHD1, CAPN7, KRT18, AKTIP, ELK1, FAIM2, CLCN5, KCNA5, ADCY4, MTAP, ABTB2, AIPL1, NPC2, COXFA4L3, PABPC4, SRPX, GCGR, IGHMBP2,
HSDL1, PDCD11, DQX1, TMIGD1, INTS2, LRRC19, GLCE, LRRC26, LRCH1, SLC2A10, DACT1, NDC80, APOA4, RNASE4, KRT5, ZFAT, PRSS56, VCP, HIC1, HAO1, PCDHA7, RSRC1, MSN, CRYBG2, PYROXD1,
TBC1D4, KCTD19, SEPHS2, MRPL39, CIDEC, TMIE, TAP1, SYT4, HTR1B, EIF1AX, RC3H1, PHF10, PTPRM, DUSP13B, FOXB1, IL17D, LCP1, CCDC148, ETFRF1, IAPP, DOCK10, ACSF3, MYO1G, SLCO2B1, CARD9,
GPX5, OPA1, IPO4, ZC3H12D, GLI3, MEFV, FBRS, EIF6, ALMS1, CCR10, WTIP, UGT1A3, NFS1, ZNF595, CDC20, ALOX15, TMEM87A, CRYBB3, TM7SF2, ENTPD6, KANSL3, PPARA, MUC13, LRRIQ1, TSSK4,
MRE11, CENPL, DMRT1, CASKIN1, ATP2A3, HAP1, PLCD4, SURF2, YJU2B, MALSU1, FAM199X, HEXD, HHATL, TCIRG1, ZDHHC13, FKBP8, C19orf47, FOXM1, GLUD1, NTF3, TP63, SVOPL, ODAD4, PIPOX, AKAP3,
ARHGAP30, UCN3, HHEX, ZFAND2A, AGA, SPIDR, NAT10, VKORC1L1, PSMB9, GLB1L2, IRGM, RIOK3, C1orf21, CPAP, LAT, GALR2, TTC23L, KLHL40, TRIQK, ABCA1, PLD4, SEMA4A, ACOXL, CERCAM, DDT,
NEU4, ACADS, CAMSAP1, NAT1, MYO1F, CD70, CMTM7, TAB3, SAMD8, SPATA21, TAL2, OR10A2, ZMYND19, RPS19, GTF3C4, GATC, SHE, MBNL1, FGL2, CCPG1, ZDHHC19, STC1, MOAP1, ZNF580, MYH14,
ARHGAP42, MAPRE1, FLYWCH2, WDSUB1, THOC3, HECTD4, EVA1B, METAP1D, THAP12, AP3S1, TPMT, TTN, HOXD8, TENM4, L2HGDH, SMG1, VPS72, CPB1, RFTN1, WRN, AGBL3, KDELR2, PPA1, MORF4L1, ITGA6,
CAND2, MYO3B, TEX2, TMEM100, ACSM5, SOFU1, MMP27, ARHGAP44, LIN54, TYR, IRF8, ADGRG2, TAAR5, MRGPRD, SH3BP5L, HUS1, HSD17B13, DAD1, SLFNL1, PCIF1, AHRR, CCT2, DSP, TEX46, RANBP17,
NXPH3, GPR160, SART1, ASCC3, PTPDC1, TIMM8B, BMAL2, IST1, LRP5, LIPE, KHK, IL17RB, ZCRB1, APOA5, CWC25, RBAK, BTN1A1, TMEM94, CARNS1, TMEM91, GPR101, POM121L2, SPAG11B, AMBRA1, GPX6,
NOL11, MRPL44, ACCS, TFEC, ZNF503, AGFG2, SPTLC1, RANBP10, ODAD3, SLC16A9, RAB9A, TKFC, YEATS2, ASCC2, SYT6, NAB1, BRWD3, C4orf51, TSC22D2, TRIOBP, POLR3E, KLHL1, ZC3H8, DERL3, SAA1,
SSR4, TP53INP1, SPTLC2, TMEM114, KLHL5, MIXL1, CHUK, NGFR, EAF1, TH, CDCA7, GNPNAT1, GIN1, KIN, PMS1, TFB1M, TEDC1, PFAS, B3GNT4, ABCD1, GALK1, MARVELD2, C3, PLET1, TCEAL9,
SLC19A2, CCAR1, CDO1, UPK1B, IDH1, NCAPG2, ZNF750, GCC1, PEAK1, CORO1C, IMPG1, ZFAND2B, PPIA, WDR44, RNF25, RPS6KL1, WDR33, UBLCP1, MBD3L1, SLC13A1, CLMB, MS4A6A, MMP15, CROT, ARF1,
TSPAN4, GMPS, SIL1, POPDC3, PEG10, EDAR, NXPH4, VEGFD, HOXC5, XRN1, IQCB1, RNF34, BAG2, NFIA, PSKH1
